Organism: Homo sapiens
Source: Rat Genome Database disease ontology annotations
Evidence codes: EXP inferred from experiment; IAGP association of genotype and phenotype

Genes annotated directly (1):
- TINF2 (TERF1 interacting nuclear factor 2): EXP from CTD PMID:18252230; IAGP from ClinVar; IAGP from OMIM; 5 more

Disease: Revesz syndrome
A dyskeratosis congenita that has material basis in a mutation of the TINF2 gene on chromosome 14q12.
Identifier: DOID:0070026
Synonyms: DKCA5; dyskeratosis congenita, autosomal dominant 5; exudative retinopathy with bone marrow failure; Revesz Debuse syndrome
Parent terms: is a syndrome; is a Autosomal Dominant Dyskeratosis Congenita; is a Metabolic Bone Diseases
